Structure: primary dental epithelium
Species: Danio rerio
Database: Alliance of Genome Resources curated wild-type expression
Description: Epithelium that surrounds a primary tooth.  This epithelium is committed to formation of replacement teeth.
Identifier: ZFA:0005135
Synonyms: pharyngeal tooth epithelium; tooth epithelium
Parent terms: is a dental epithelium
Aspect: zebrafish anatomy

Genes expressed here (2):
- pitx2 (paired-like homeodomain 2): (Pharyngula:Prim-25, RNA in situ) PMID:25098636
- dkk1b (dickkopf WNT signaling pathway inhibitor 1b): (Hatching:Pec-fin, RNA in situ) PMID:25339911
